Transcription factor: TP53BP1 (tumor protein p53 binding protein 1)
Species: Homo sapiens
Database: TransmiR v3, ChIP-seq

Level 1: binding at a predicted promoter (264):
hsa-mir-3674, hsa-mir-4256, hsa-mir-3167, hsa-mir-663a, hsa-mir-3665, hsa-mir-9898, hsa-mir-4767, hsa-mir-1843, hsa-mir-1247, hsa-mir-4536-2, hsa-mir-492, hsa-mir-5700, hsa-mir-6808, hsa-mir-5087, hsa-mir-4322, hsa-mir-4710, hsa-mir-4520-2, hsa-mir-3197, hsa-mir-10394, hsa-mir-1184-3, hsa-mir-497, hsa-mir-10393, hsa-mir-12132, hsa-mir-106a, hsa-mir-200a,
hsa-mir-16-1, hsa-mir-1234, hsa-mir-2682, hsa-mir-1468, hsa-mir-335, hsa-mir-4713, hsa-mir-320e, hsa-mir-6068, hsa-mir-1206, hsa-mir-11401, hsa-mir-6756, hsa-mir-1205, hsa-mir-3188, hsa-mir-4323, hsa-mir-3143, hsa-mir-4530, hsa-mir-4757, hsa-mir-4638, hsa-mir-6788, hsa-mir-4321, hsa-mir-7-2, hsa-mir-6090, hsa-mir-204, hsa-mir-1302-10, hsa-mir-12114,
hsa-mir-141, hsa-mir-6510, hsa-mir-4690, hsa-mir-124-2, hsa-mir-3661, hsa-mir-6799, hsa-mir-5696, hsa-mir-374b, hsa-mir-146b, hsa-mir-1272, hsa-mir-7846, hsa-mir-4501, hsa-mir-4477a, hsa-mir-3659, hsa-mir-6737, hsa-mir-3921, hsa-mir-421, hsa-mir-3649, hsa-mir-9983, hsa-mir-10399, hsa-mir-3913-2, hsa-mir-4677, hsa-mir-12129, hsa-mir-3648-1, hsa-mir-5787,
hsa-mir-6129, hsa-mir-4497, hsa-mir-4763, hsa-mir-5584, hsa-mir-92a-2, hsa-mir-5191, hsa-mir-124-3, hsa-mir-4536-1, hsa-mir-200c, hsa-mir-3666, hsa-mir-938, hsa-mir-3124, hsa-mir-1225, hsa-mir-4304, hsa-mir-6083, hsa-mir-8065, hsa-mir-1302-2, hsa-mir-635, hsa-mir-9986, hsa-mir-9903, hsa-mir-6499, hsa-mir-4716, hsa-mir-197, hsa-mir-2052, hsa-mir-6745,
hsa-mir-200b, hsa-mir-3619, hsa-mir-4656, hsa-mir-1538, hsa-mir-3085, hsa-mir-582, hsa-mir-3714, hsa-mir-617, hsa-mir-718, hsa-mir-1915, hsa-mir-4712, hsa-mir-6760, hsa-mir-3145, hsa-mir-3928, hsa-mir-1285-2, hsa-mir-4746, hsa-mir-3150b, hsa-mir-320b-1, hsa-mir-1301, hsa-mir-1184-1, hsa-mir-651, hsa-mir-4760, hsa-mir-9851, hsa-mir-12127, hsa-mir-4640,
hsa-mir-3166, hsa-mir-363, hsa-mir-15a, hsa-mir-639, hsa-mir-12130, hsa-mir-6880, hsa-mir-21, hsa-mir-10395, hsa-mir-4464, hsa-mir-4522, hsa-mir-1244-2, hsa-mir-6842, hsa-let-7a-3, hsa-mir-4697, hsa-mir-618, hsa-mir-3943, hsa-mir-20b, hsa-mir-1976, hsa-mir-12133, hsa-mir-10525, hsa-mir-3176, hsa-mir-3171, hsa-mir-181d, hsa-mir-1302-3, hsa-mir-6757,
hsa-mir-4669, hsa-mir-6529, hsa-mir-4514, hsa-mir-1179, hsa-mir-12122, hsa-mir-548v, hsa-mir-4277, hsa-mir-7112, hsa-mir-12115, hsa-mir-26a-1, hsa-mir-6511a-2, hsa-mir-3190, hsa-mir-429, hsa-mir-3180-1, hsa-mir-4487, hsa-mir-563, hsa-mir-3664, hsa-mir-4737, hsa-mir-7152, hsa-mir-1271, hsa-mir-10392, hsa-mir-6794, hsa-mir-10396a, hsa-mir-6077, hsa-mir-7855,
hsa-let-7b, hsa-mir-4667, hsa-mir-548ak, hsa-mir-1207, hsa-mir-3650, hsa-mir-7845, hsa-mir-5188, hsa-mir-5002, hsa-mir-190a, hsa-mir-195, hsa-mir-3908, hsa-mir-4660, hsa-mir-545, hsa-mir-12119, hsa-mir-3622a, hsa-mir-548e, hsa-mir-10397, hsa-mir-4671, hsa-mir-10522, hsa-mir-3184, hsa-mir-1302-9, hsa-mir-4442, hsa-mir-3648-2, hsa-mir-4736, hsa-mir-12125,
hsa-mir-10401, hsa-mir-4794, hsa-mir-4754, hsa-mir-137, hsa-mir-5692c-2, hsa-mir-3913-1, hsa-mir-3134, hsa-mir-22, hsa-mir-4678, hsa-mir-6131, hsa-mir-19b-2, hsa-mir-3180-2, hsa-mir-3613, hsa-mir-604, hsa-mir-8078, hsa-mir-6770-2, hsa-mir-1184-2, hsa-mir-3915, hsa-mir-6724-1, hsa-mir-3919, hsa-mir-661, hsa-mir-5004, hsa-mir-6815, hsa-mir-9-1, hsa-mir-6089-1,
hsa-mir-3180-3, hsa-mir-342, hsa-mir-135b, hsa-mir-12118, hsa-mir-568, hsa-mir-4486, hsa-mir-5693, hsa-mir-18b, hsa-mir-548f-3, hsa-mir-5587, hsa-mir-10523, hsa-mir-6859-2, hsa-mir-9-3, hsa-mir-3688-2, hsa-mir-374a, hsa-mir-219a-1, hsa-mir-7151, hsa-mir-3180-4, hsa-mir-129-1, hsa-mir-548f-1, hsa-mir-7155, hsa-mir-3678, hsa-mir-5703, hsa-mir-34a, hsa-mir-9899,
hsa-mir-12136, hsa-mir-6073, hsa-mir-670, hsa-mir-548f-5, hsa-mir-6724-3, hsa-mir-4796, hsa-mir-330, hsa-mir-12135, hsa-mir-3199-1, hsa-mir-4466, hsa-mir-10400, hsa-mir-3180-5, hsa-mir-4683, hsa-mir-181c

Level 2: binding at a promoter supported by high-throughput data (809):
hsa-mir-3146, hsa-mir-7974, hsa-mir-4765, hsa-mir-28, hsa-mir-4511, hsa-mir-6789, hsa-mir-1273d, hsa-mir-4434, hsa-mir-1252, hsa-mir-34c, hsa-mir-4519, hsa-mir-3142, hsa-mir-561, hsa-mir-6081, hsa-mir-7150, hsa-mir-5047, hsa-mir-4691, hsa-mir-5091, hsa-mir-452, hsa-mir-8055, hsa-mir-708, hsa-mir-3679, hsa-mir-2278, hsa-mir-5695, hsa-mir-30e,
hsa-mir-4803, hsa-mir-6502, hsa-mir-218-1, hsa-mir-630, hsa-mir-6820, hsa-mir-943, hsa-mir-3178, hsa-mir-4259, hsa-mir-574, hsa-mir-4774, hsa-mir-3922, hsa-mir-7-1, hsa-mir-550a-1, hsa-mir-548b, hsa-mir-5092, hsa-mir-5009, hsa-mir-324, hsa-mir-3677, hsa-mir-6856, hsa-mir-623, hsa-mir-6516, hsa-mir-4802, hsa-mir-3935, hsa-mir-3200, hsa-mir-4999,
hsa-mir-6766, hsa-mir-1273c, hsa-mir-5008, hsa-mir-6870, hsa-mir-7641-2, hsa-mir-4469, hsa-mir-3936, hsa-mir-5697, hsa-mir-548d-1, hsa-mir-488, hsa-mir-579, hsa-mir-1304, hsa-mir-6800, hsa-mir-4680, hsa-mir-6792, hsa-mir-3199-2, hsa-mir-6803, hsa-mir-6777, hsa-mir-3138, hsa-mir-4647, hsa-mir-148b, hsa-let-7a-1, hsa-mir-503, hsa-mir-4742, hsa-mir-664a,
hsa-mir-941-4, hsa-mir-591, hsa-mir-7114, hsa-mir-6864, hsa-mir-550a-2, hsa-mir-937, hsa-mir-6843, hsa-mir-3153, hsa-mir-1278, hsa-mir-620, hsa-mir-3116-1, hsa-mir-367, hsa-mir-4258, hsa-mir-588, hsa-mir-1287, hsa-mir-1248, hsa-mir-6874, hsa-mir-6836, hsa-mir-34b, hsa-mir-532, hsa-mir-1825, hsa-mir-130a, hsa-mir-378j, hsa-mir-7111, hsa-mir-581,
hsa-mir-6773, hsa-mir-659, hsa-mir-548ao, hsa-mir-5003, hsa-mir-8072, hsa-mir-7161, hsa-mir-583, hsa-mir-2276, hsa-mir-1302-11, hsa-mir-6838, hsa-mir-3202-1, hsa-mir-760, hsa-mir-548j, hsa-mir-3675, hsa-mir-6515, hsa-mir-19a, hsa-mir-6859-1, hsa-mir-4755, hsa-mir-887, hsa-mir-4479, hsa-mir-548w, hsa-mir-6759, hsa-mir-7705, hsa-mir-1296, hsa-mir-3680-2,
hsa-mir-424, hsa-mir-423, hsa-mir-5006, hsa-mir-3609, hsa-mir-5698, hsa-mir-548c, hsa-mir-6877, hsa-mir-4744, hsa-mir-6730, hsa-mir-6859-3, hsa-mir-4795, hsa-mir-4799, hsa-mir-3164, hsa-mir-4747, hsa-mir-6755, hsa-mir-6801, hsa-mir-6739, hsa-mir-1294, hsa-mir-6784, hsa-mir-4779, hsa-mir-1244-1, hsa-mir-4706, hsa-mir-7704, hsa-mir-484, hsa-mir-326,
hsa-let-7f-1, hsa-mir-224, hsa-mir-7107, hsa-mir-6748, hsa-mir-6861, hsa-mir-6851, hsa-mir-4512, hsa-mir-5572, hsa-mir-1204, hsa-mir-5682, hsa-mir-3130-2, hsa-mir-6791, hsa-mir-1255b-2, hsa-mir-4451, hsa-mir-320b-2, hsa-mir-4295, hsa-mir-548aw, hsa-mir-6776, hsa-mir-744, hsa-mir-548bb, hsa-mir-548ac, hsa-mir-3179-4, hsa-mir-504, hsa-mir-6079, hsa-mir-4636,
hsa-mir-320a, hsa-mir-1908, hsa-mir-3175, hsa-mir-5706, hsa-mir-6125, hsa-mir-1200, hsa-mir-873, hsa-mir-548t, hsa-mir-6888, hsa-mir-941-2, hsa-mir-92b, hsa-mir-6885, hsa-mir-6819, hsa-mir-4500, hsa-mir-3155a, hsa-mir-4439, hsa-mir-1237, hsa-mir-605, hsa-mir-3942, hsa-mir-4648, hsa-mir-4474, hsa-mir-559, hsa-mir-4633, hsa-mir-624, hsa-mir-5088,
hsa-mir-6862-1, hsa-mir-4753, hsa-mir-29c, hsa-mir-107, hsa-mir-4424, hsa-let-7i, hsa-mir-7106, hsa-mir-4659a, hsa-mir-3671, hsa-mir-6774, hsa-mir-4658, hsa-mir-3140, hsa-mir-548l, hsa-mir-4285, hsa-mir-6753, hsa-mir-664b, hsa-mir-6513, hsa-mir-629, hsa-mir-603, hsa-mir-6886, hsa-mir-548k, hsa-mir-600, hsa-mir-1289-1, hsa-mir-7-3, hsa-mir-6840,
hsa-mir-4775, hsa-mir-5096, hsa-mir-4444-1, hsa-mir-4676, hsa-mir-5089, hsa-mir-1264, hsa-mir-4735, hsa-mir-26a-2, hsa-mir-2110, hsa-mir-1270, hsa-mir-3137, hsa-mir-1254-1, hsa-mir-671, hsa-mir-1255a, hsa-mir-491, hsa-mir-4654, hsa-mir-6165, hsa-mir-6778, hsa-mir-6826, hsa-mir-874, hsa-mir-95, hsa-mir-301b, hsa-mir-4257, hsa-mir-4459, hsa-mir-6882,
hsa-mir-7843, hsa-mir-3682, hsa-mir-502, hsa-mir-922, hsa-mir-4452, hsa-mir-6775, hsa-mir-3158-1, hsa-let-7f-2, hsa-mir-6848, hsa-mir-8066, hsa-mir-455, hsa-mir-3692, hsa-mir-1262, hsa-mir-4534, hsa-mir-4787, hsa-mir-6805, hsa-mir-16-2, hsa-mir-1343, hsa-mir-6797, hsa-mir-8057, hsa-mir-6717, hsa-mir-4438, hsa-mir-4681, hsa-mir-4771-2, hsa-mir-4729,
hsa-mir-181b-2, hsa-mir-601, hsa-mir-1539, hsa-mir-3165, hsa-mir-1180, hsa-mir-6850, hsa-mir-6832, hsa-mir-3198-1, hsa-mir-1233-2, hsa-mir-1267, hsa-mir-6893, hsa-mir-6719, hsa-mir-1288, hsa-mir-4447, hsa-mir-6795, hsa-mir-1276, hsa-mir-6070, hsa-mir-6786, hsa-mir-4296, hsa-mir-1302-5, hsa-mir-658, hsa-mir-4448, hsa-mir-3198-2, hsa-mir-6511b-1, hsa-mir-612,
hsa-mir-589, hsa-mir-3978, hsa-mir-365b, hsa-mir-5579, hsa-mir-6741, hsa-mir-3909, hsa-mir-4714, hsa-mir-6867, hsa-mir-1183, hsa-mir-616, hsa-mir-5588, hsa-mir-181a-2, hsa-mir-6729, hsa-mir-302a, hsa-mir-647, hsa-mir-636, hsa-mir-619, hsa-mir-1231, hsa-mir-3179-1, hsa-mir-1537, hsa-mir-5194, hsa-mir-6846, hsa-mir-762, hsa-mir-6783, hsa-mir-6770-3,
hsa-mir-4785, hsa-mir-448, hsa-mir-3157, hsa-mir-609, hsa-mir-1273a, hsa-mir-1307, hsa-mir-877, hsa-mir-6764, hsa-mir-3684, hsa-mir-5000, hsa-mir-3607, hsa-mir-4655, hsa-mir-4764, hsa-mir-505, hsa-mir-4741, hsa-mir-6871, hsa-mir-6892, hsa-mir-7113, hsa-mir-5010, hsa-mir-621, hsa-mir-1303, hsa-mir-129-2, hsa-mir-548am, hsa-mir-5192, hsa-mir-4292,
hsa-mir-378d-2, hsa-mir-17, hsa-mir-6852, hsa-mir-6752, hsa-mir-4663, hsa-mir-6769a, hsa-mir-553, hsa-mir-4329, hsa-mir-567, hsa-mir-6780a, hsa-mir-3127, hsa-mir-1227, hsa-mir-1290, hsa-mir-6793, hsa-mir-4749, hsa-mir-551a, hsa-mir-3133, hsa-mir-1266, hsa-mir-6810, hsa-mir-3960, hsa-mir-4688, hsa-mir-6875, hsa-mir-4777, hsa-mir-4644, hsa-mir-5581,
hsa-mir-135a-2, hsa-mir-3691, hsa-mir-4768, hsa-mir-1268b, hsa-mir-4699, hsa-mir-611, hsa-mir-6779, hsa-mir-3064, hsa-mir-597, hsa-mir-5688, hsa-mir-5687, hsa-mir-27b, hsa-mir-6732, hsa-mir-1233-1, hsa-mir-106b, hsa-mir-6747, hsa-mir-24-2, hsa-mir-6751, hsa-mir-4281, hsa-mir-6804, hsa-mir-3938, hsa-mir-23a, hsa-mir-339, hsa-mir-4727, hsa-mir-6835,
hsa-mir-4470, hsa-mir-3614, hsa-mir-3926-1, hsa-mir-3132, hsa-mir-6733, hsa-mir-186, hsa-mir-4748, hsa-mir-1322, hsa-mir-576, hsa-mir-3122, hsa-mir-6855, hsa-mir-5094, hsa-mir-4782, hsa-mir-4738, hsa-mir-501, hsa-mir-4700, hsa-mir-4800, hsa-mir-1238, hsa-mir-3654, hsa-mir-640, hsa-mir-3653, hsa-mir-4499, hsa-mir-6876, hsa-mir-555, hsa-mir-1256,
hsa-mir-362, hsa-mir-5699, hsa-mir-3917, hsa-mir-548ar, hsa-mir-6790, hsa-mir-4804, hsa-mir-3121, hsa-mir-25, hsa-mir-4635, hsa-mir-571, hsa-mir-6837, hsa-mir-4769, hsa-mir-940, hsa-mir-593, hsa-mir-564, hsa-mir-548p, hsa-mir-101-1, hsa-mir-4473, hsa-mir-298, hsa-mir-7703, hsa-mir-6750, hsa-mir-4482, hsa-mir-3939, hsa-mir-4467, hsa-mir-3160-1,
hsa-mir-548h-3, hsa-mir-6506, hsa-mir-8082, hsa-mir-6881, hsa-mir-6869, hsa-mir-548aq, hsa-mir-3170, hsa-mir-6847, hsa-mir-6883, hsa-mir-1251, hsa-mir-6743, hsa-mir-3615, hsa-mir-4317, hsa-mir-15b, hsa-mir-33a, hsa-mir-24-1, hsa-mir-6728, hsa-mir-1258, hsa-mir-548n, hsa-mir-3944, hsa-mir-191, hsa-mir-548y, hsa-mir-3193, hsa-mir-6827, hsa-mir-6511b-2,
hsa-mir-7108, hsa-mir-27a, hsa-mir-3189, hsa-mir-6817, hsa-mir-1302-4, hsa-mir-1273h, hsa-mir-3652, hsa-mir-4685, hsa-mir-148a, hsa-mir-554, hsa-mir-8076, hsa-mir-4485, hsa-mir-450a-2, hsa-mir-7109, hsa-mir-183, hsa-mir-941-3, hsa-mir-6736, hsa-mir-1305, hsa-mir-98, hsa-mir-6511a-1, hsa-mir-4427, hsa-mir-6809, hsa-mir-542, hsa-mir-4642, hsa-mir-1281,
hsa-mir-33b, hsa-mir-6816, hsa-mir-450b, hsa-mir-340, hsa-mir-4504, hsa-mir-30b, hsa-mir-4781, hsa-mir-1292, hsa-mir-193a, hsa-mir-1914, hsa-mir-6812, hsa-mir-5586, hsa-mir-103a-2, hsa-mir-5585, hsa-mir-500b, hsa-mir-2909, hsa-mir-1243, hsa-mir-1911, hsa-mir-652, hsa-mir-6831, hsa-mir-30c-2, hsa-mir-6735, hsa-mir-3163, hsa-mir-6825, hsa-mir-4672,
hsa-mir-6844, hsa-mir-4441, hsa-mir-4766, hsa-mir-4762, hsa-mir-138-1, hsa-mir-1298, hsa-mir-4480, hsa-mir-1286, hsa-mir-4666a, hsa-mir-4315-1, hsa-mir-3651, hsa-mir-1293, hsa-mir-551b, hsa-mir-96, hsa-mir-7706, hsa-mir-302c, hsa-mir-3975, hsa-mir-499a, hsa-mir-146a, hsa-mir-6807, hsa-mir-6785, hsa-mir-548u, hsa-mir-6758, hsa-mir-4793, hsa-mir-6841,
hsa-mir-634, hsa-mir-3174, hsa-mir-6514, hsa-mir-6824, hsa-mir-6084, hsa-mir-3192, hsa-mir-6740, hsa-mir-6823, hsa-mir-31, hsa-mir-764, hsa-mir-32, hsa-mir-548au, hsa-mir-4665, hsa-mir-4422, hsa-mir-613, hsa-mir-6890, hsa-mir-4733, hsa-mir-4646, hsa-mir-6889, hsa-mir-550a-3, hsa-mir-3150a, hsa-mir-1913, hsa-mir-644a, hsa-mir-6802, hsa-mir-4751,
hsa-mir-6512, hsa-mir-627, hsa-mir-4701, hsa-mir-4721, hsa-mir-1306, hsa-mir-5582, hsa-mir-6806, hsa-mir-765, hsa-mir-648, hsa-mir-103a-1, hsa-mir-2116, hsa-mir-93, hsa-mir-1236, hsa-mir-130b, hsa-mir-4698, hsa-mir-548a-3, hsa-mir-19b-1, hsa-mir-8064, hsa-mir-6868, hsa-mir-1181, hsa-mir-378a, hsa-mir-941-5, hsa-mir-1912, hsa-mir-6746, hsa-mir-3656,
hsa-mir-8485, hsa-mir-6768, hsa-mir-1277, hsa-let-7g, hsa-mir-6862-2, hsa-mir-3929, hsa-mir-6849, hsa-mir-302d, hsa-mir-6508, hsa-mir-6780b, hsa-mir-6501, hsa-mir-6749, hsa-mir-577, hsa-mir-6075, hsa-mir-29b-2, hsa-mir-578, hsa-mir-6133, hsa-mir-3610, hsa-mir-155, hsa-mir-548at, hsa-mir-500a, hsa-mir-6742, hsa-mir-140, hsa-mir-6829, hsa-mir-4720,
hsa-mir-3657, hsa-mir-3618, hsa-mir-598, hsa-mir-4498, hsa-mir-454, hsa-mir-8086, hsa-mir-3972, hsa-mir-548as, hsa-mir-632, hsa-mir-4308, hsa-mir-3662, hsa-mir-4724, hsa-mir-3128, hsa-mir-638, hsa-mir-3126, hsa-mir-30d, hsa-mir-4326, hsa-mir-4440, hsa-mir-3620, hsa-mir-933, hsa-mir-6865, hsa-mir-4730, hsa-mir-637, hsa-mir-3162, hsa-mir-6738,
hsa-mir-4722, hsa-mir-6813, hsa-mir-548s, hsa-mir-6796, hsa-mir-378g, hsa-mir-3655, hsa-mir-18a, hsa-mir-5090, hsa-mir-101-2, hsa-mir-3181, hsa-mir-3611, hsa-mir-7851, hsa-mir-1228, hsa-mir-4687, hsa-mir-4695, hsa-mir-205, hsa-mir-3973, hsa-mir-6895, hsa-mir-4503, hsa-mir-586, hsa-mir-4750, hsa-mir-4436b-2, hsa-mir-3120, hsa-mir-643, hsa-mir-6821,
hsa-mir-8075, hsa-mir-2355, hsa-mir-2467, hsa-mir-4725, hsa-mir-4707, hsa-mir-6509, hsa-mir-30c-1, hsa-mir-6879, hsa-mir-425, hsa-mir-6894, hsa-mir-3136, hsa-mir-3907, hsa-mir-6782, hsa-mir-450a-1, hsa-mir-607, hsa-mir-23b, hsa-mir-7856, hsa-mir-4761, hsa-mir-4728, hsa-mir-6754, hsa-mir-4306, hsa-mir-6853, hsa-mir-4797, hsa-mir-3115, hsa-mir-7110,
hsa-mir-942, hsa-mir-4523, hsa-mir-6781, hsa-mir-544b, hsa-mir-1291, hsa-mir-1226, hsa-mir-548aa-2, hsa-mir-4315-2, hsa-mir-151a, hsa-mir-4786, hsa-mir-2861, hsa-mir-562, hsa-mir-941-1, hsa-mir-182, hsa-mir-3941, hsa-mir-20a, hsa-mir-296, hsa-mir-4449, hsa-mir-4651, hsa-mir-6866, hsa-mir-6761, hsa-mir-3139, hsa-mir-3177, hsa-mir-7162, hsa-mir-3161,
hsa-mir-3680-1, hsa-mir-3605, hsa-mir-548al, hsa-mir-2277, hsa-mir-4428, hsa-mir-7156, hsa-mir-4489, hsa-mir-6132, hsa-mir-198, hsa-mir-590, hsa-mir-345, hsa-mir-592, hsa-mir-556, hsa-mir-6884, hsa-mir-6857, hsa-let-7d, hsa-mir-939, hsa-mir-4723, hsa-mir-4517, hsa-mir-3940, hsa-mir-150, hsa-mir-660, hsa-mir-6878, hsa-mir-6830, hsa-mir-3912,
hsa-mir-185, hsa-mir-4320, hsa-mir-625, hsa-mir-1285-1, hsa-mir-6798, hsa-mir-4668, hsa-mir-4632, hsa-mir-569, hsa-mir-4745, hsa-mir-3173, hsa-mir-626, hsa-mir-6762, hsa-mir-8073, hsa-mir-6845, hsa-mir-580, hsa-mir-4639, hsa-mir-769, hsa-mir-8077, hsa-mir-1284, hsa-mir-4709, hsa-mir-6854, hsa-mir-6839, hsa-mir-128-1, hsa-mir-6734, hsa-mir-558,
hsa-mir-6818, hsa-mir-4784, hsa-mir-301a, hsa-mir-4263, hsa-mir-187, hsa-mir-3125, hsa-mir-628, hsa-mir-548o-2, hsa-mir-6770-1, hsa-mir-6787, hsa-mir-6505, hsa-mir-3914-2, hsa-mir-1909, hsa-mir-761, hsa-mir-302b, hsa-mir-3151, hsa-mir-92a-1, hsa-mir-188, hsa-mir-4515, hsa-mir-5001, hsa-mir-4637, hsa-mir-4453, hsa-mir-3916, hsa-mir-30a, hsa-mir-7976,
hsa-mir-4743, hsa-mir-4657, hsa-mir-608, hsa-mir-876, hsa-mir-1178, hsa-mir-5690, hsa-mir-3658, hsa-mir-4684, hsa-mir-6767
